Organism: Schizosaccharomyces pombe
Source: Gene Ontology annotations
Aspect: biological process
Evidence codes: IBA biological aspect of ancestor; IEA electronic annotation; IMP mutant phenotype; ISM sequence model; NAS non-traceable author statement

Genes annotated directly (3):
- hcs1 (3-hydroxy-3-methylglutaryl-CoA synthase): involved in, IMP PMID:8750242; IEA; IBA
- iah1 (isoamyl acetate hydrolytic enzyme Iah1): involved in, NAS
- pcs60: involved in, ISM

Further genes annotated to more specific terms (16):
- ach1
- acl1 (ATP citrate synthase subunit 1)
- acl2 (ATP-citrate synthase subunit 2)
- acs1
- dld1 (dihydrolipoamide dehydrogenase Dld1)
- erg12 (mevalonate kinase Erg12)
- erg8 (phosphomevalonate kinase)
- hmg1 (3-hydroxy-3-methylglutaryl-CoA reductase Hmg1)
- lat1 (dihydrolipoamide S-acetyltransferase E2 Lat1)
- leu5 (coenzyme A transporter)
- mvd1 (diphosphomevalonate decarboxylase)
- pda1 (pyruvate dehydrogenase e1 component alpha subunit Pda1)
- pdb1 (pyruvate dehydrogenase e1 component beta subunit Pdb1)
- pdx1 (pyruvate dehydrogenase Pdx1)
- pkp1
- SPOM_SPAC10F6.17C (bifunctional phosphoprotein phospatase/)

GO term: acetyl-CoA metabolic process
The chemical reactions and pathways involving acetyl-CoA, a derivative of coenzyme A in which the sulfhydryl group is acetylated; it is a metabolite derived from several pathways (e.g. glycolysis, fatty acid oxidation, amino-acid catabolism) and is further metabolized by the tricarboxylic acid cycle. It is a key intermediate in lipid and terpenoid biosynthesis.
Identifier: GO:0006084
Synonyms: acetyl coenzyme A metabolic process; acetyl coenzyme A metabolism; acetyl-CoA metabolism
Parent terms: is a acyl-CoA metabolic process
Child terms with annotated genes: acetyl-CoA biosynthetic process (12); isopentenyl diphosphate biosynthetic process, mevalonate pathway (4)
